# OLODATEROL

Organism: Homo sapiens
Source: Probes & Drugs

Targets (14):
- SLC6A3 (solute carrier family 6 member 3): biochemical pActivity 4.96
- PDE4D (phosphodiesterase 4D): biochemical pActivity 4.68
- ADRB1 (adrenoceptor beta 1): biochemical pActivity 6.24; cellular pActivity 7.47
- PTGS2 (prostaglandin-endoperoxide synthase 2): biochemical pActivity 4.73
- HTR2A (5-hydroxytryptamine receptor 2A): cellular pActivity 4.89
- HTR2B (5-hydroxytryptamine receptor 2B): cellular pActivity 5.18
- CHRM2 (cholinergic receptor muscarinic 2): cellular pActivity 5.29
- ADRB2 (adrenoceptor beta 2): agonist; biochemical pActivity 10.0; cellular pActivity 10.06; drug target
- HTR1A (5-hydroxytryptamine receptor 1A): cellular pActivity 4.54
- ADRA1A (adrenoceptor alpha 1A): cellular pActivity 7.26
- KCNH2 (potassium voltage-gated channel subfamily H member 2): biochemical pActivity 5.2
- PTGS1 (prostaglandin-endoperoxide synthase 1): biochemical pActivity 4.76
- ADRA2A (adrenoceptor alpha 2A): cellular pActivity 5.0
- SLC6A4 (solute carrier family 6 member 4): biochemical pActivity 7.22
